decreased size of the presomitic mesoderm
Xenopus laevis, Xenbase phenotype annotations

An abnormal reduction in the size of the presomitic mesoderm.

Identifier: XPO:0128148
Synonyms: abnormally small presomitic mesoderm

Genes whose perturbation gives this phenotype (2):
- myod1.L (myogenic differentiation 1 L homeolog): morpholino injection PMID:22954963
- myod1.S (myogenic differentiation 1 S homeolog): morpholino injection PMID:22954963
